Organism: Homo sapiens
Source: SMPDB, Enrichment Map gene sets

Genes (8):
HRH1 NFKB1 GNAQ GNG2 GNB1 PRKCB ITPR1 PLCB1

Pathway: Alimemazine H1-Antihistamine Action
Identifier: SMP0059689
